PCM6 HAEMATOPOIETIC AND LYMPHOID TISSUE
Homo sapiens, Enrichr library Cancer Cell Line Encyclopedia

Set type: genes highly expressed in a cancer cell line relative to other lines
Resource: https://portals.broadinstitute.org/ccle/home

Genes (427):
ABCD2, ACSF3, ADA2, ADAM23, ADAMTS20, ADAP2, ADCK1, ADPRH, AGPAT4-IT1, AKAP14, AKAP3, AKAP5, ALDH16A1, ALDH1L1, ALDH1L2, ALG1, ANKMY1, AOC2, AP3D1, APBA1, ARHGAP31, ARID5A, ARIH2OS, ARSA, ARSG,
ASIP, ATF6B, ATP13A1, ATP1A1-AS1, ATP6V0A1, ATP6V1E2, ATRNL1, ATXN7L1, B3GAT3, BATF, BCL2, BEND2, BMP6, C11orf71, C19orf73, C2, C22orf46P, C2orf42, C3AR1, C5AR1, C6orf47, CAGE1, CALCRL, CAMK4, CAPN6,
CASP3, CASP9, CC2D2B, CCL4, CCND2, CCNK, CCR1, CCR3, CCR5, CCR7, CCT6B, CCT8L2, CD200R1, CD226, CD28, CD38, CD80, CD86, CDC14C, CDC42SE2, CDKL2, CDKN2B, CDV3, CFAP70, CLEC2D,
CLEC3B, CLECL1, CORO7, COX7B2, CPXCR1, CRACDL, CRYBB1, CTXN3, CUL1, CXCR5, CYB561D1, CYP21A2, CYP46A1, CYTH1, DAP, DBIL5P, DCAF11, DCAF4L1, DDX53, DESI1, DIRAS1, DNAH17, DOK2, EFCAB12, EHMT1,
ELAC1, ENTPD1, EPC1, EPCIP, EPHA5, ERC2, ERC2-IT1, ERG28, ERP29, ETFBKMT, FAM133A, FAM174C, FAM209A, FAM53B, FAM90A1, FEM1B, FGD3, FGL2, FLJ25758, FLJ35024, FLJ35946, FLJ41757, FLT3LG, FMNL1, FMO3,
FSIP2, FSTL5, FTCDNL1, GABRG1, GALR2, GAP43, GCC1, GHDC, GIMAP6, GIMAP8, GNG7, GNPTAB, GPM6A, GPR18, GPRC5D, GPRIN3, GRIK1-AS1, GRIK1-AS2, GRIK2, GUSBP11, GVINP1, HAVCR2, HCG22, HCG26, HCK,
HGF, HHLA2, HINT2, HLA-DRB6, HPS1, HSD11B1, HYAL3, IFNAR2, IGF1, IGHM, IGKV1D-8, IKZF3, IL10RA, IL12B, IL12RB1, IL21R, IL2RA, IL2RB, IL2RG, IL4, IRF4, IRF5, IRF7, ITGB7, ITIH4,
IZUMO4, JSRP1, KCNA2, KCNA3, KCNH5, KCNK7, KIAA0825, KLHL12, KLHL6, KMT2E-AS1, KRT36, KY, L3MBTL4, LAIR1, LAMB2P1, LAMP5, LCP2, LHFPL1, LILRB4, LIMD1, LIME1, LINC-PINT, LINC00304, LINC00324, LINC00852,
LINC00921, LINC01023, LINC01547, LMAN2, LMNTD2, LOC100009676, LOC100130705, LOC100130872, LOC100131607, LOC100131733, LOC100133991, LOC100270679, LOC100287177, LOC100287598, LOC100289341, LOC100289361, LOC100289495, LOC100505518, LOC100505606, LOC100505681, LOC100505683, LOC100505974, LOC100506272, LOC100506388, LOC100506540,
LOC100506659, LOC100506802, LOC100506848, LOC100506972, LOC100507297, LOC100507364, LOC100507475, LOC100507495, LOC100507498, LOC100507501, LOC100507564, LOC100507568, LOC100507605, LOC100507634, LOC144486, LOC151760, LOC283143, LOC285463, LOC285972, LOC400099, LOC400236, LOC440900, LOC554201, LOC643201, LOC648987,
LOC728723, LOC731424, LRRC4C, LRRC8C-DT, LTB4R2, MAF, MAGEB1, MAGEB18, MAGEB3, MAGEC1, MAGI2, MAP3K13, MAPK3, MCF2, MGC14436, MIIP, MR1, MS4A1, MS4A4A, MS4A7, MSC, MTMR12, MTUS2, MUC13, MYBPC2,
MYH15, MYLIP, MYLK2, NAGA, NCK1, NDUFS7, NECAP2, NFKBIB, NINJ1, NKAIN2, NLRP12, NR1D1, NSUN3, NUDT16, NUDT16L2P, OAS2, OPA3, OR2M4, OR5V1, OR7C1, ORMDL3, OSBPL11, OSM, P2RX7, PDE8B,
PLAAT2, PLEKHO2, PLK3, PMVK, PNOC, POPDC2, POT1, PP12613, PPCDC, PPM1L, PPP2R1B, PPP4R1L, PRDM1, PRDX5, PRR34, PTPN18, PTPRO, RAB30, RAB33A, RAPGEF1, RASAL3, RASGEF1B, RASGRP4, RASSF4, RELB,
RGS22, RIMS3, RNASE6, RNH1, RNPEPL1, RPGRIP1, RPH3AL, RRH, RSPO2, RTN4RL2, RUBCN, RYR2, SAMD9L, SCAMP2, SCAMP4, SCIN, SEC16B, SELENOT, SELPLG, SENP5, SERF2, SESN2, SH2D1A, SIAH2, SIRT6,
SLA, SLC24A4, SLC25A45, SLC27A5, SLC35A5, SLC35F6, SLC39A3, SLC6A9, SLC9A9, SLCO2B1, SLCO5A1, SMIM12, SMOX, SNAI3, SNAI3-AS1, SNN, SPRYD4, SPTBN5, SPZ1, SRA1, ST20-AS1, ST7-AS2, STBD1, STIMATE, STK40,
STON2, STX11, SYCE3, SYCP3, SYNE3, TAGAP, TAS2R8, TCN2, TCTN3, TECPR1, TENT5C, TICAM1, TIGIT, TLE6, TLNRD1, TLR1, TLR4, TMC1, TMEM184C, TMEM9B, TMUB1, TNFRSF13B, TNFRSF17, TNFRSF1B, TNIP2,
TPO, TRMO, TSHR, TTC22, TTC29, TXNDC11, TYMP, UPK3A, USF3, WBP2NL, WT1, XIRP2, XK, XRRA1, YY2, ZBP1, ZBTB17, ZBTB25, ZBTB7C, ZC2HC1B, ZC3H12A, ZDHHC18, ZFAT, ZNF174, ZNF276,
ZNF598, ZNF688
